# Multiple Endocrine Neoplasia Type 1

Organism: Homo sapiens
Source: DisGeNET, all sources
Class: Neoplastic Process

Score 0.3 or more (5):
MEN1, CDKN1B, CDKN2C, CDKN2B, CDKN1A

Score 0.1 to 0.3 (4):
- RET (ret proto-oncogene)
- PYGM (glycogen phosphorylase, muscle associated)
- AIP (AHR interacting HSP90 co-chaperone)
- CDC73 (cell division cycle 73)

Score below 0.1, mostly text-mined (136):
PTH, GAST, SST, CCND1, ELK3, EPHB1, GCG, GH1, PRL, SLC6A2, CASR, IFI27, PLCB3, PSMD9, CIB1, ZNRD2, DCTN6, TMED7, TICAM2, TMED7-TICAM2, H3P23, FGF3, PPY, TP53, SF1,
INTS2, CDK4, CDKN3, CTNNB1, FGF2, GHRH, GNAS, HPT, PRKAR1A, CAPN1, CASP8, FOXN3, DAXX, DNMT1, GNA12, GRN, GSTP1, IGF1, POMC, SDHB, SDHD, VDR, VHL, SMUG1, ABO,
ACTB, ALB, AMHR2, APC, APRT, ASCL1, ATRX, BGLAP, BRCA1, BRCA2, CA9, CALB1, CDK6, CHGA, MAP3K8, CSF2, CYP24A1, FAU, FKBP2, MTOR, GAPDH, GFAP, GLP1R, FOXA2, SLC29A2,
HRAS, HTC2, IAPP, CXCL10, INS, PDX1, SMAD3, MFAP1, MMP9, NEUROD1, NRAS, NTRK1, PIK3CA, PIK3CB, PIK3CD, PIK3CG, POU3F2, POU5F1, PPP1CA, PTPA, PPP2R5B, KLK6, PTCH1, RIT2, RPA2,
RPL10, SDHA, SDHC, SEA, SFRP5, SIPA1, SLC8A1, SOX2, SULT1E1, SUV39H1, TSC2, TTF1, UCP1, VEGFA, SCG2, RASSF7, PDE8B, EIF4EBP3, GCM2, MFHAS1, KLF4, DEPDC5, CHST4, PRMT5, CADM1,
UBN1, NEUROG3, PDE11A, RBM47, MEG3, CDCA7L, TCHP, MIR28, POU5F1P3, POU5F1P4, POTEF

UMLS: C0025267
